intestinal epithelial structure maintenance
Drosophila melanogaster, Gene Ontology annotations

A tissue homeostatic process required for the maintenance of the structure of the intestinal epithelium.

Identifier: GO:0060729
Synonyms: epithelial structure maintenance of intestine; maintenance of intestinal epithelium
Parent terms: is a maintenance of gastrointestinal epithelium
Aspect: biological process
Evidence codes: IMP mutant phenotype

Genes annotated directly (8):
- Atg1 (Autophagy-related 1): involved in, IMP PMID:29144896
- Atg13 (Autophagy-related 13): involved in, IMP PMID:29144896
- Atg17 (Autophagy-related 17): involved in, IMP PMID:29144896
- Atg9 (Autophagy-related 9): involved in, IMP PMID:29144896
- Col4a1 (Collagen type IV alpha 1): involved in, IMP PMID:26363084
- upd1 (unpaired 1): involved in, IMP PMID:23038775
- upd2 (unpaired 2): involved in, IMP PMID:23038775
- upd3 (unpaired 3): involved in, IMP PMID:23038775
